GO term: proximal tubule development
Species: Mus musculus
Database: Gene Ontology annotations
Description: The process whose specific outcome is the progression of the proximal tubule over time, from its formation to the mature structure. In mammals, the proximal tubule is a nephron tubule that connects Bowman's capsule to the descending thin limb of the loop of Henle. It has a brush border epithelial morphology.
Identifier: GO:0072014
Parent terms: is a nephron tubule development
Child terms with annotated genes: proximal convoluted tubule development (2); proximal straight tubule development (1); proximal tubule morphogenesis (2); metanephric proximal tubule development (5)
Aspect: biological process
Evidence codes: IEP expression pattern; IMP mutant phenotype

Genes annotated directly (6):
- Abcc2 (ATP-binding cassette, sub-family C member 2): acts upstream of or within, IMP PMID:24641901; IMP PMID:25145654
- Dll1 (delta like canonical Notch ligand 1): involved in, IEP PMID:15821257
- Heyl (hairy/enhancer-of-split related with YRPW motif-like): involved in, IEP PMID:15821257
- Notch2 (notch 2): involved in, IEP PMID:15821257
- Aqp11 (aquaporin 11): acts upstream of or within, IMP (results in development of renal proximal tubule) PMID:18701606 | involved in, IMP PMID:27582095
- Tsc2 (TSC complex subunit 2): acts upstream of or within, IMP PMID:31461347

Further genes annotated to more specific terms (7):
- Acat1 (acetyl-Coenzyme A acetyltransferase 1)
- Aqp1 (aquaporin 1)
- Commd5 (COMM domain containing 5)
- Ctns (cystinosis, nephropathic)
- Pkd1 (polycystin 1, transient receptor potential channel interacting)
- Slc22a1 (solute carrier family 22 (organic cation transporter), member 1)
- Slc22a6 (solute carrier family 22 (organic anion transporter), member 6)
